TSPYL5 (Homo sapiens): relations recorded in curated interaction databases

TSPYL5 interacts with ATXN2L (IntAct/BioGRID) [PMID 24981860]; C9orf72 (IntAct) [PMID 29950492]; CBX4 (IntAct/BioGRID) [PMID 24981860]; DAXX (IntAct/BioGRID) [PMID 24981860]; DCAF13 (IntAct/BioGRID) [PMID 24981860]; DDX21 (IntAct/BioGRID) [PMID 34591612]; DDX24 (IntAct/BioGRID) [PMID 34591612]; DDX6 (IntAct/BioGRID) [PMID 24981860]; ESR2 (BioGRID) [PMID 29509190]; FAM76B (IntAct/BioGRID) [PMID 24981860]; FIP1L1 (IntAct/BioGRID) [PMID 24981860]; FOXA1 (BioGRID) [PMID 30572598]; H2AC4 (BioGRID) [PMID 35772497]; H2AC8 (BioGRID) [PMID 35772497]; H2BC3 (BioGRID) [PMID 35772497]; H3-3A (IntAct/BioGRID) [PMID 24981860]; H3-3B (IntAct/BioGRID) [PMID 24981860]; H3C1 (BioGRID) [PMID 35772497]; H3C10 (BioGRID) [PMID 35772497]; H3C11 (BioGRID) [PMID 35772497]; H3C12 (BioGRID) [PMID 35772497]; H3C2 (BioGRID) [PMID 35772497]; H3C3 (BioGRID) [PMID 35772497]; H3C4 (BioGRID) [PMID 35772497]; H3C6 (BioGRID) [PMID 35772497].
TSPYL5 interacts with H3C7 (BioGRID) [PMID 35772497]; H3C8 (BioGRID) [PMID 35772497]; H4C1 (IntAct/BioGRID) [PMID 24981860, 35772497]; H4C11 (IntAct/BioGRID) [PMID 24981860, 35772497]; H4C12 (IntAct/BioGRID) [PMID 24981860, 35772497]; H4C13 (IntAct/BioGRID) [PMID 24981860, 35772497]; H4C14 (IntAct/BioGRID) [PMID 24981860, 35772497]; H4C15 (IntAct/BioGRID) [PMID 24981860, 35772497]; H4C16 (IntAct/BioGRID) [PMID 24981860, 35772497]; H4C2 (IntAct/BioGRID) [PMID 24981860, 35772497]; H4C3 (IntAct/BioGRID) [PMID 24981860, 35772497]; H4C4 (IntAct/BioGRID) [PMID 24981860, 35772497]; H4C5 (IntAct/BioGRID) [PMID 24981860, 35772497]; H4C6 (IntAct/BioGRID) [PMID 24981860, 35772497]; H4C8 (IntAct/BioGRID) [PMID 24981860, 35772497]; H4C9 (IntAct/BioGRID) [PMID 24981860, 35772497]; HP1BP3 (IntAct/BioGRID) [PMID 34591612]; HSPA8 (BioGRID) [PMID 32687490]; ISG15 (IntAct/BioGRID) [PMID 34591612]; MACROH2A1 (IntAct/BioGRID) [PMID 34591612]; MEPCE (IntAct/BioGRID) [PMID 24981860]; MYBBP1A (IntAct/BioGRID) [PMID 34591612]; MYC (BioGRID) [PMID 35013218, 36424410]; MYCBP (IntAct/BioGRID) [PMID 24981860]; MYCN (BioGRID) [PMID 35013218].
TSPYL5 interacts with NONO (IntAct/BioGRID) [PMID 24981860]; NUFIP2 (IntAct/BioGRID) [PMID 24981860]; PRPF40A (IntAct/BioGRID) [PMID 24981860]; PWP1 (IntAct/BioGRID) [PMID 24981860]; RBM25 (IntAct/BioGRID) [PMID 24981860]; RNF113A (BioGRID) [PMID 35819319]; RPL15 (IntAct/BioGRID) [PMID 24981860]; RPL23A (IntAct/BioGRID) [PMID 24981860]; RPL31 (IntAct/BioGRID) [PMID 24981860]; RPL5 (IntAct/BioGRID) [PMID 34591612]; RPL8 (IntAct/BioGRID) [PMID 24981860]; RPS19 (IntAct/BioGRID) [PMID 24981860]; SFPQ (IntAct/BioGRID) [PMID 24981860]; STAU1 (IntAct/BioGRID) [PMID 34591612]; TOP1 (IntAct/BioGRID) [PMID 24981860]; TSPY1 (BioGRID) [PMID 29748603]; TUBA1B (IntAct/BioGRID) [PMID 24981860]; USP7 (IntAct/BioGRID) [PMID 21170034, 29748603]; WWP2 (BioGRID) [PMID 31048545]; ZC3HAV1 (IntAct/BioGRID) [PMID 34591612]; ZFP91 (IntAct/BioGRID) [PMID 24981860]; ZRANB1 (BioGRID) [PMID 35944360].
TSPYL5 is in a complex with TSPY1 (CORUM) [PMID 29748603]; USP7 (CORUM) [PMID 29748603].